Organism: Homo sapiens
Source: ChEA3 tissue library, liver
Content: genes co-expressed with the factor in samples of this tissue

Co-expressed genes (300):
MED12, AVPR2, CAD, SETD1A, PRRC2B, ZC3H18, POLR2A, NDOR1, NONO, ZNF646, HCFC1, MAML1, ANKRD13B, NCOR2, ZNF142, GCN1, TCOF1, NLGN3, HDAC4, DHX33, PKD1P6, SETD1B, RRP1B, RSPH4A, CBX2,
PRPF8, EHMT1, PFAS, AC091180.1, L1CAM, ZNF746, BASP1, PRRC2A, NELFB, ARHGAP39, DROSHA, PAX4, LMO1, ULK1, PKN3, AE000658.25, LRFN4, BRPF1, MYPN, JADE2, LARP1, NUP188, NUP214, NOTCH1, RABL6,
SUSD5, NPY4R, CDKN2A, TMEM250, DPY19L2P5, MYBBP1A, NUP210, SF3A1, KSR1, NPY4R2, MCM3AP, PTBP1, RP11-546B8.6, KRT81, GRIN2D, MIER2, DHX30, TRAF2, SHISAL1, ATP13A1, GABRQ, SEC16A, GPR156, HMGXB3, RIMS4,
FOXL2NB, QSOX2, ADGRL1, GPC2, HR, SNAPC4, NACC1, STXBP1, FAM78A, RPTOR, UTP20, EP400, CHRNA9, MGAT5B, WDR4, FLYWCH2, WNK1, PDGFRB, DDX11, NUTM2G, PTPDC1, TCERG1, GBX2, KRT9, SIX2,
PDXK, DMRTA2, PSMC3IP, PWP2, BAZ2A, CDK5R2, RP5-1142J19.2, EHMT2, DHX37, ADCY3, SNRNP200, RP11-428O23.1, PELP1, AKR1B1, RP11-350O14.18, NOP2, SLC7A5, ELF4, KLF14, TKT, ZMYND19, PLEC, PRSS21, CIZ1, DCAF13P2,
PCNT, YBX1, SLC25A35, PRKX, CAMKK1, RP11-321N4.5, RP11-12A20.4, CTD-2135J3.4, DDX54, DDX23, PLCD4, HOXC5, RAB35, RRP1, NVL, CHAF1A, MNX1, KMT2D, JPH3, CDC25B, SENP3, MPP2, CELSR3, FOXM1, TLE2,
RCC2, NMNAT2, TLE3, LAS1L, ABCB9, HCN2, CH507-42P11.8, KIAA0319, N4BP3, LHX5, TWNK, CENPO, HUWE1, AC024162.2, DNMT1, INTS1, MRTFA, FOXO6, HSD17B1P1, FOXK1, KIAA1549, BRD8, YBX2P1, RPL8, LAMA5,
PITPNM1, RHOV, KCNJ12, KCTD15, GOLGA2P4, PASK, COL6A4P1, DLX1, ANAPC2, CCDC77, POLR1A, KDM2A, SMIM45, SRCAP, SAP130, PHF19, HOXC9, PROSER3, C5orf34, STIP1, NCKAP5L, PTPRU, FBXL16, CHD3, SMARCA4,
DLX3, KIF7, MINK1, TSSK5P, DAND5, INCENP, RP11-368P15.2, ZNF385A, CITED1, DIP2A, CTD-2318O12.1, ILF3, TLX3, CHAF1B, GATA2, PLCB3, POM121C, RP11-31H15.2, RILPL1, IRAK1, TAF4, E2F3, NOM1, RAD51L3-RFFL, U2AF1,
TFAP4, PDZD4, RECQL4, LRFN1, GATAD2A, PLCD3, MTA1, ZNF280C, RAD21, POLD1, GMEB2, CAMSAP1, HNRNPAB, VARS1, FBXL18, HOXC13, RP11-989E6.11, UGT1A7, RP11-666O2.4, MINAR1, EFTUD2, TNRC18, WDR55, RP11-697E2.7, RBM14,
UHRF1, RP11-1415C14.3, SBF1, DBF4B, HMGN1P15, PKD1P1, MSH5, IGFL1P1, FANCA, MYO10, SPINDOC, PIAS4, ZBTB35, RP11-22B23.2, DHX8, CHD8, FIBCD1, TMEM97P1, RP11-927P21.7, XRCC3, MPP3, HOXC6, SCAF1, MYO19, FGD1,
PIK3C2B, RP11-958N24.1, RBSN, WDR53, PPM1G, LL0XNC01-39B3.1, MMP17, RP11-692M12.5, RP11-121C6.4, PVRIG2P, SMPD4, RP11-342M3.2, DDX31, NSUN2, SART3, FOXL2, DDX51, POLR3A, RP11-504G3.4, RNFT2, FNDC10, KIF18B, CDK16, RP11-718M20.5, CYCSP6

Transcription factor: PRDM15 (PR/SET domain 15)
